# ZNF771 (zinc finger protein 771)

Organism: Homo sapiens
Source: ChEA3 tissue library, innate immunity
Content: genes co-expressed with the factor in samples of this tissue

Co-expressed genes (300):
RP11-77K12.1, TIMM10B, MPC1, TMSB4XP4, ARV1, RP11-20I23.3, PPP1R27, GARIN5A, CTC-340A15.1, RP11-79P5.10, NPM1P32, PPIB, RAB6C-AS1, C19orf25, NRTN, DDX18P5, IMP3, POLR2H, IMMTP1, PKMP5, RRAS, CICP24, LSM4, LSM2, DCTPP1,
PPP1CA, LRRC37A5P, ABHD14A-ACY1, NUDT8, STRA13, COQ8B, SNAPC5, NDUFAF6, UBE2Q2P16, MTCO1P15, MRPL9, DTNBP1, HEATR3, PCGF1, ERG28, RP11-599B13.6, NTNG1, LPCAT4, GOT2, MESD, C10orf55, CDK2AP2, RP11-22N12.2, BCKDHA, SPIN2B,
NSUN4, HSPA14, RP11-259G18.1, BOLA2B, RABEPK, LAIR1, PPP2R1B, AC007325.4, ANKRD39, LAMTOR1, CSTF1, EXOSC3, XXBAC-BPG181M17.5, PFDN2, SLC25A53, ZNF343, UBE2L5, POLD4, MRPS18C, TSLIG2, SCAMP3, AC104532.2, LRRC47, PIGBOS1, SLC35B1,
NOP16, HTRA2, HGH1, SNRNP40, EPM2A, IL23R, RP11-540D14.8, C9orf85, G6PC3, ABCC6P1, HSPBP1, THAP7, AC006538.4, HMGN2P4, UBXN8, DUSP28, DGCR6, SDR39U1, FDX2, IGKV1-33, SRD5A3, SPDYE7P, CIDECP1, RP11-43F13.1, SNRPD2,
BSG, DPH6, RNF181, RCE1, DZANK1, BOLA2, SMIM7, TTI1, PRICKLE4, DEMA1, RP11-297L17.6, HIBCH, TOR1A, TRMT112, ZNF737, CIB1, TATDN1, NAXE, CRIPT, NCBP2AS2, RP11-145E5.5, MED31, CIAPIN1, IFI27L1, TOMM6,
IGFBP6, GTF2H1, PDCD2L, AC018755.18, HPGD, ABCC11, GALK1, RPP14, FBXL22, DECR2, MRPL40, CEP43, SMUG1, NDUFS8, INTS15, TXNDC9, HSD17B10, SS18L2, ZNF10, GLRX3, RARS1, PMS1, EIF3M, PSMD13, MAIP1,
TM7SF2, IGKV1-6, GLYCTK, EPN3, ARMC6, ALG1, SIGLEC7, PCBD1, THEM6, SNURF, SHLD3, HCFC1R1, ZNF713, DPCD, DPP3, COMMD1, SUMF2, TMEM14B, MOK, FAM174C, KCNK15, OGFOD2, RMDN2, DRG2, ALDH1B1,
RUVBL1, AMDHD1, RP11-211G3.2, LSM1, CCDC150, TMED4, GRWD1, CTDSPL2, EMC7, PIN1, CRLF3, SLC35E4, C2orf68, IGKV1-27, C11orf24, ZNRD2, TMEM126A, RPS19BP1, EIF1AY, UBA3, MED8, IGKV3D-15, OTUB1, CCDC107, POLM,
TMEM191A, C1orf74, DNAAF8, PEMT, SUMO1, MRPL36, RARRES2P1, POLE4, AP1S1, MRPL37, CWC15, RP13-88F20.1, FAM117A, IER3IP1, ZNF708, C11orf58, MTND2P29, SDHA, SELENOT, MYG1, RNF121, PSMG2, PRDX4, REX1BD, NPAT,
ISCU, SLC16A6P1, RPS15, STX16, PMS2P7, ATP6V1G2-DDX39B, MRPL3, UQCR10, RAB11A, ADK, RPL23AP53, ZNF43, RP11-1021N1.1, POLR3F, TMA16, CLCN6, PMVK, CCDC7, PRRG2, RP11-561B11.1, XKR6, C15orf61, MIPEPP3, RFT1, MARK2,
PIP4P2, ZNF576, AC027612.6, RP11-729L2.2, CDNF, UNC50, ZNF786, SPTSSA, TTC27, ARL16, IMP4, SSR4, TMEM35B, IDNK, SWSAP1, ATP6V1G1, DEPDC7, PDHB, AAMP, ALDH4A1, POLDIP2, FAM86FP, PGA3, THAP4, FKBP7,
ECHS1, ZNF821, PRPS2, PXMP4, RP11-613M10.9, HINT2, MTBP, MS4A4A, SNU13, SIT1, GEMIN7, CNNM3, MED9, RABAC1, EDEM2, MRS2, SERGEF, C10orf143, HSD17B7, CRCP, PREB, MTX2, CNIH3, AC006386.1, AC012005.1
